# appendix cancer

Organism: Homo sapiens
Source: Harmonizome dataset DISEASES Text-mining Gene-Disease Association Evidence Scores
Set type: disease
Association: gene-disease associations from automated text-mining of biomedical literature
Measurement: association by text-mining

A intestinal cancer that is located_in the appendix. (Human Disease Ontology, DOID_11239)

Genes (53):
- MUC2 (mucin 2, oligomeric mucus/gel-forming)
- KRT7 (keratin 7)
- KRT20 (keratin 20)
- MUC5B (mucin 5B, oligomeric mucus/gel-forming)
- MUC6 (mucin 6, oligomeric mucus/gel-forming (gene/pseudogene))
- CDX2 (caudal type homeobox 2)
- ZNF703 (zinc finger protein 703)
- GCNA (germ cell nuclear acidic peptidase)
- MUC1 (mucin 1, cell surface associated)
- KRAS (KRas proto-oncogene, GTPase)
- MCCC1 (methylcrotonyl-CoA carboxylase subunit 1)
- NRAS (NRAS proto-oncogene, GTPase)
- PMP2 (peripheral myelin protein 2)
- PEX2 (peroxisomal biogenesis factor 2)
- GNAS (GNAS complex locus)
- MUC4 (mucin 4, cell surface associated)
- CALB2 (calbindin 2)
- HRAS (HRas proto-oncogene, GTPase)
- SATB2 (SATB homeobox 2)
- S100A4 (S100 calcium binding protein A4)
- PEX19 (peroxisomal biogenesis factor 19)
- ALCAM (activated leukocyte cell adhesion molecule)
- IL9 (interleukin 9)
- BRD4 (bromodomain containing 4)
- INSL3 (insulin like 3)
- CDH2 (cadherin 2)
- CLDN3 (claudin 3)
- REEP5 (receptor accessory protein 5)
- CCR1 (C-C motif chemokine receptor 1)
- CLDN4 (claudin 4)
- ITGA2 (integrin subunit alpha 2)
- RHCE (Rh blood group CcEe antigens)
- CDH1 (cadherin 1)
- NDUFS4 (NADH:ubiquinone oxidoreductase subunit S4)
- WDFY2 (WD repeat and FYVE domain containing 2)
- PIP (prolactin induced protein)
- RHD (Rh blood group D antigen)
- CLDN1 (claudin 1)
- CD86 (CD86 molecule)
- CSH1 (chorionic somatomammotropin hormone 1)
- JAK3 (Janus kinase 3)
- CLDN7 (claudin 7)
- CDH5 (cadherin 5)
- CSH2 (chorionic somatomammotropin hormone 2)
- SMUG1 (single-strand-selective monofunctional uracil-DNA glycosylase 1)
- AURKC (aurora kinase C)
- CCR2 (C-C motif chemokine receptor 2)
- TIMP2 (TIMP metallopeptidase inhibitor 2)
- HIF1A (hypoxia inducible factor 1 subunit alpha)
- TIMP1 (TIMP metallopeptidase inhibitor 1)
- RET (ret proto-oncogene)
- STK11 (serine/threonine kinase 11)
- TP53 (tumor protein p53)
